Set: positive regulation of type 2 immune response
Species: Homo sapiens
Database: Harmonizome dataset GO Biological Process Annotations
Description: Any process that activates or increases the frequency, rate, or extent of a type 2 immune response. (Gene Ontology, GO_0002830)
Link: http://amigo.geneontology.org/amigo/term/GO:0002830
Set type: biological process
Association: gene-biological process associations from curated gene annotations
Measurement: association by literature curation

Genes (12):
- CD74 (CD74 molecule)
- CD86 (CD86 molecule)
- IDO1 (indoleamine 2,3-dioxygenase 1)
- IL33 (interleukin 33)
- IL4R (interleukin 4 receptor)
- IL6 (interleukin 6)
- NOD2 (nucleotide binding oligomerization domain containing 2)
- PRKCZ (protein kinase C zeta)
- RARA (retinoic acid receptor alpha)
- RSAD2 (radical S-adenosyl methionine domain containing 2)
- TNFSF4 (TNF superfamily member 4)
- XCL1 (X-C motif chemokine ligand 1)
